# negative regulation of macrophage antigen processing and presentation (GO:0002617)

Organism: Mus musculus
Source: miEAA, GO Annotations indirect mature

microRNAs (8):
mmu-miR-684, mmu-miR-199a-5p, mmu-miR-221-3p, mmu-miR-211-5p, mmu-miR-222-3p, mmu-miR-532-5p, mmu-miR-1928, mmu-miR-204-5p
